Disease: mitochondrial myopathy
Species: Mus musculus
Database: Rat Genome Database disease ontology annotations
Description: A myopathy that is characterized by mitochondrial dysfunction.
Identifier: DOID:699
Synonyms: Luft's disease; Luft disease; megaconial myopathies; Megaconial Myopathy; Mitochondrial Myopathies; Pleoconial Myopathies
Parent terms: is a myopathy; is a Mitochondrial Cytopathy
Child terms with annotated genes: episodic mitochondrial myopathy with optic atrophy and reversible leukoencephalopathy (1); mitochondrial myopathy and ataxia (1); myopathy, lactic acidosis, and sideroblastic anemia (3); mitochondrial DNA depletion syndrome 11 (1); mitochondrial DNA depletion syndrome 12a (1); mitochondrial DNA depletion syndrome 12b (1); mitochondrial DNA depletion syndrome 14 (1); mitochondrial DNA depletion syndrome 15 (1); isolated mitochondrial myopathy (2); NARP syndrome (1); combined oxidative phosphorylation deficiency 3 (1); chronic progressive external ophthalmoplegia (25); mitochondrial encephalomyopathy (65); Mitochondrial Myopathy with Lactic Acidosis (2); Mitochondrial DNA Depletion Syndrome, Hepatocerebral Form, Autosomal Recessive (1); Mitochondrial Myopathy, Lethal Infantile (2); Mitochondrial Progressive Myopathy with Congenital Cataract, Hearing Loss, and Developmental Delay (2); Mitochondrial Myopathy, Infantile, Transient (3)
Evidence codes: IAGP association of genotype and phenotype; ISO sequence orthology

Genes annotated directly (25):
- Adck2 (aarF domain containing kinase 2): IAGP from MouseDO
- Camkmt (calmodulin-lysine N-methyltransferase): ISO from CTD PMID:26247364
- Cox10 (heme A:farnesyltransferase cytochrome c oxidase assembly factor 10): IAGP from MouseDO
- Dna2 (DNA replication helicase/nuclease 2): ISO PMID:23352259
- Eya1 (EYA transcriptional coactivator and phosphatase 1): ISO PMID:23107834
- Fdx2 (ferredoxin 2): ISO from CTD
- Il1a (interleukin 1 alpha): ISO from CTD PMID:7979221
- Il1b (interleukin 1 beta): ISO from CTD PMID:7979221
- Il6 (interleukin 6): ISO from CTD PMID:7979221
- Lars2 (leucyl-tRNA synthetase, mitochondrial): ISO from ClinVar PMID:25741868
- Msto1 (misato 1, mitochondrial distribution and morphology regulator): ISO from ClinVar PMID:25741868
- mt-Ta (tRNA alanine, mitochondrial): ISO from ClinVar PMID:25873012
- mt-Te (tRNA glutamic acid, mitochondrial): ISO from ClinVar PMID:12393175
- mt-Tf (tRNA phenylalanine, mitochondrial): ISO from ClinVar
- mt-Tl1 (tRNA leucine 1, mitochondrial): ISO from ClinVar PMID:12160969
- mt-Tl2 (tRNA leucine 2, mitochondrial): ISO from ClinVar PMID:9012410
- mt-Tm (tRNA methionine, mitochondrial): ISO from ClinVar PMID:18835817
- mt-Tn (tRNA asparagine, mitochondrial): ISO from ClinVar
- mt-Tw (tRNA tryptophan, mitochondrial): ISO from ClinVar PMID:20360171
- Pus1 (pseudouridine synthase 1): ISO from ClinVar PMID:25741868
- Rrm2b (ribonucleotide reductase M2 B (TP53 inducible)): ISO from CTD PMID:17486094
- Slc25a4 (solute carrier family 25 (mitochondrial carrier, adenine nucleotide translocator), member 4): ISO PMID:16155110
- Tk2 (thymidine kinase 2, mitochondrial): ISO from ClinVar PMID:25741868
- Tnf (tumor necrosis factor): ISO from CTD PMID:7979221
- Vdac1 (voltage-dependent anion channel 1): ISO from CTD PMID:8726225

Further genes annotated to more specific terms (74):
- Tmem70 (transmembrane protein 70)
- mt-Nd3 (NADH dehydrogenase 3, mitochondrial)
- Rrm1 (ribonucleotide reductase M1)
- Th (tyrosine hydroxylase)
- mt-Tq (tRNA glutamine, mitochondrial)
- Top3a (topoisomerase (DNA) III alpha)
- Trmu (tRNA 5-methylaminomethyl-2-thiouridylate methyltransferase)
- mt-Tc (tRNA cysteine, mitochondrial)
- Polg2 (polymerase (DNA directed), gamma 2, accessory subunit)
- Ndufv2 (NADH:ubiquinone oxidoreductase core subunit V2)
- Mgme1 (mitochondrial genome maintenance exonuclease 1)
- Yars2 (tyrosyl-tRNA synthetase 2 (mitochondrial))
- mt-Co2 (cytochrome c oxidase II, mitochondrial)
- Mtfmt (mitochondrial methionyl-tRNA formyltransferase)
- Ndufs1 (NADH:ubiquinone oxidoreductase core subunit S1)
- Fbxl4 (F-box and leucine-rich repeat protein 4)
- mt-Ts2 (tRNA serine 2, mitochondrial)
- mt-Nd6 (NADH dehydrogenase 6, mitochondrial)
- Timm50 (translocase of inner mitochondrial membrane 50)
- Polg (polymerase (DNA directed), gamma)
- mt-Tr (tRNA arginine, mitochondrial)
- mt-Co3 (cytochrome c oxidase III, mitochondrial)
- Gfer (growth factor, augmenter of liver regeneration)
- Coa6 (cytochrome c oxidase assembly factor 6)
- Sod1 (superoxide dismutase 1, soluble)
- Rcbtb2 (regulator of chromosome condensation (RCC1) and BTB (POZ) domain containing protein 2)
- mt-Nd4 (NADH dehydrogenase 4, mitochondrial)
- Fbn2 (fibrillin 2)
- Opa1 (OPA1, mitochondrial dynamin like GTPase)
- Coq7 (demethyl-Q 7)
- Pnpla8 (patatin-like phospholipase domain containing 8)
- mt-Ts1 (tRNA serine 1, mitochondrial)
- Aifm1 (apoptosis-inducing factor, mitochondrion-associated 1)
- Sucla2 (succinate-Coenzyme A ligase, ADP-forming, beta subunit)
- mt-Tg (tRNA glycine, mitochondrial)
- Ndufs2 (NADH:ubiquinone oxidoreductase core subunit S2)
- Ppargc1a (peroxisome proliferative activated receptor, gamma, coactivator 1 alpha)
- Dnm1l (dynamin 1-like)
- Tfam (transcription factor A, mitochondrial)
- Chchd10 (coiled-coil-helix-coiled-coil-helix domain containing 10)
- Pms2 (PMS1 homolog2, mismatch repair system component)
- Coa5 (cytochrome C oxidase assembly factor 5)
- mt-Tv (tRNA valine, mitochondrial)
- Dcc (DCC netrin 1 receptor)
- Robo3 (roundabout guidance receptor 3)
- Ryr1 (ryanodine receptor 1, skeletal muscle)
- Tsfm (Ts translation elongation factor, mitochondrial)
- Polrmt (polymerase (RNA) mitochondrial (DNA directed))
- Twnk (twinkle mtDNA helicase)
- Foxred1 (FAD-dependent oxidoreductase domain containing 1)
- mt-Ty (tRNA tyrosine, mitochondrial)
- Mff (mitochondrial fission factor)
- mt-Atp6 (ATP synthase 6, mitochondrial)
- Aqp4 (aquaporin 4)
- Sco2 (SCO2 cytochrome c oxidase assembly protein)
- mt-Td (tRNA aspartic acid, mitochondrial)
- Slirp (SRA stem-loop interacting RNA binding protein)
- mt-Co1 (cytochrome c oxidase I, mitochondrial)
- Echs1 (enoyl Coenzyme A hydratase, short chain, 1, mitochondrial)
- Cox15 (cytochrome c oxidase assembly protein 15)
- Rnaseh1 (ribonuclease H1)
- mt-Nd1 (NADH dehydrogenase 1, mitochondrial)
- Tymp (thymidine phosphorylase)
- mt-Tt (tRNA threonine, mitochondrial)
- mt-Th (tRNA histidine, mitochondrial)
- Mtrfr (mitochondrial translation release factor in rescue)
- Sod2 (superoxide dismutase 2, mitochondrial)
- Dguok (deoxyguanosine kinase)
- mt-Tk (tRNA lysine, mitochondrial)
- mt-Cytb (cytochrome b, mitochondrial)
- Ncaph2 (non-SMC condensin II complex, subunit H2)
- mt-Tp (tRNA proline, mitochondrial)
- mt-Nd5 (NADH dehydrogenase 5, mitochondrial)
- mt-Ti (tRNA isoleucine, mitochondrial)
